Gene set: negative regulation of peptidyl-threonine phosphorylation
Species: Homo sapiens
Database: Harmonizome dataset GO Biological Process Annotations
Description: Any process that decreases the frequency, rate or extent of peptidyl-threonine phosphorylation. Peptidyl-threonine phosphorylation is the phosphorylation of peptidyl-threonine to form peptidyl-O-phospho-L-threonine. (Gene Ontology, GO_0010801)
Link: http://amigo.geneontology.org/amigo/term/GO:0010801
Set type: biological process
Association: gene-biological process associations from curated gene annotations
Measurement: association by literature curation

Genes (10):
DDIT4, SMAD7, SPRED2, PPEF2, SPRY2, DMTN, SIRT2, SPRED1, PARD3, INPP5K
